# CEP170

Organism: Homo sapiens
Source: Enrichr library BioPlex 2017
Set type: proteins that physically interact with the named protein or belong to its complex
Resource: http://bioplex.hms.harvard.edu/

Genes (37):
AKAP9 ASB7 BEGAIN CCAR2 CCDC120 CCDC68 CEP170B CEP170P1 CEP250 CORO1B CPN1 DAPK3 DSTYK EMILIN1 INAVA KIF2B KIFC3 LOC100134230 MIS18A NHSL2 NIN ODAD3 OIP5 PCYT1A PKD2
PPP2R3A RFWD3 RUFY2 SNAPIN SPAG5 STX8 SYNE2 TEKT2 TNKS VAMP8 VPS53 VTI1B
